# cleavage furrow

Organism: Bos taurus
Source: Gene Ontology annotations
Aspect: cellular component
Evidence codes: IBA biological aspect of ancestor; IDA direct assay; IEA electronic annotation; ISS sequence or structural similarity

The cleavage furrow is a plasma membrane invagination at the cell division site. The cleavage furrow begins as a shallow groove and eventually deepens to divide the cytoplasm.

Genes annotated directly (12):
- DIAPH3 (diaphanous related formin 3): is active in, IEA
- MASTL (microtubule associated serine/threonine kinase like): located in, ISS
- MYLK (myosin light chain kinase): located in, IEA; ISS | is active in, IBA
- PDXP (pyridoxal phosphatase): colocalizes with, IEA; ISS
- RAB11FIP4 (RAB11 family interacting protein 4): is active in, IBA | located in, IEA
- RACGAP1 (Rac GTPase activating protein 1): is active in, IBA | located in, IEA
- RHOA (ras homolog family member A): colocalizes with, ISS; IEA | is active in, IBA | located in, ISS; IEA
- RHOC (ras homolog family member C): located in, IEA; ISS
- SEPTIN12 (septin 12): located in, ISS
- SPIRE2 (spire type actin nucleation factor 2): colocalizes with, IEA
- SVIL (supervillin): located in, IDA PMID:20309963; IEA
- WASF1 (WASP family member 1): located in, IDA PMID:15581863

Genes annotated directly: located in, IEA (23):
- RAB11FIP3 (RAB11 family interacting protein 3)
- STAMBP (STAM binding protein)
- HTR3A (5-hydroxytryptamine receptor 3A)
- ANKRD45 (ankyrin repeat domain 45)
- SEPTIN6 (septin 6)
- PSTPIP1 (proline-serine-threonine phosphatase interacting protein 1)
- PPP1CC (protein phosphatase 1 catalytic subunit gamma)
- NDE1 (nudE neurodevelopment protein 1)
- RDX (radixin)
- PKN2 (protein kinase N2)
- ZFYVE19 (zinc finger FYVE-type containing 19)
- SEPTIN2 (septin 2)
- HMCN2 (hemicentin 2)
- HMCN1 (hemicentin 1)
- ECT2 (epithelial cell transforming 2)
- CEP55 (centrosomal protein 55)
- FSD1 (fibronectin type III and SPRY domain containing 1)
- NF2 (NF2, moesin-ezrin-radixin like (MERLIN) tumor suppressor)
- ARF6 (ADP ribosylation factor 6)
- SEPTIN7 (septin 7)
- MYH9 (myosin heavy chain 9)
- SSH1 (slingshot protein phosphatase 1)
- LIMA1 (LIM domain and actin binding 1)

Genes annotated directly: located in, ISS; IEA (7):
RHOB, PSD, RAB11A, DCTN3, PLK4, PKN1, RAB21

Identifier: GO:0032154
Parent terms: is a plasma membrane region; part of cell division site
